auditory receptor cell development (GO:0060117)
Danio rerio, FishEnrichr library GO Biological Process GeneRIF Predicted zscore

Set type: genes predicted for the term from their co-expression with genes already linked to it

Genes (86):
- abrab (actin binding Rho activating protein b)
- adgra2 (adhesion G protein-coupled receptor A2)
- adgrg6 (adhesion G protein-coupled receptor G6)
- amotl2a (angiomotin like 2a)
- and1 (actinodin1)
- and2 (actinodin2)
- boc (BOC cell adhesion associated, oncogene regulated)
- ccnd1 (cyclin D1)
- cdon (cell adhesion associated, oncogene regulated)
- col12a1a (collagen, type XII, alpha 1a)
- col12a1b (collagen, type XII, alpha 1b)
- col18a1a (collagen type XVIII alpha 1 chain a)
- col1a1a (collagen, type I, alpha 1a)
- col1a1b (collagen, type I, alpha 1b)
- col2a1b (collagen, type II, alpha 1b)
- col4a5 (collagen type IV alpha 5 chain)
- col4a6 (collagen, type IV, alpha 6)
- crabp2a (cellular retinoic acid binding protein 2, a)
- disp1 (dispatched RND transporter family member 1)
- dla (deltaA)
- dlx1a (distal-less homeobox 1a)
- dlx2a (distal-less homeobox 2a)
- ebf3a (EBF transcription factor 3a)
- ephb4a (eph receptor B4a)
- ephb4b (eph receptor B4b)
- fbln1 (fibulin 1)
- fbn3 (fibrillin 3)
- fgfr1a (fibroblast growth factor receptor 1a)
- fgfr2 (fibroblast growth factor receptor 2)
- fgfrl1b (fibroblast growth factor receptor like 1b)
- flot2a (flotillin 2a)
- foxg1a (forkhead box G1a)
- fras1 (Fraser extracellular matrix complex subunit 1)
- frem1b (Fras1 related extracellular matrix 1b)
- fzd2 (frizzled class receptor 2)
- fzd7a (frizzled class receptor 7a)
- gli1 (GLI family zinc finger 1)
- gli2a (GLI family zinc finger 2a)
- gli2b (GLI family zinc finger 2b)
- gpc4 (glypican 4)
- hapln1a (hyaluronan and proteoglycan link protein 1a)
- hes1 (hes family bHLH transcription factor 1)
- hey1 (hes related family bHLH transcription factor with YRPW motif 1)
- hmcn2 (hemicentin 2)
- id1 (inhibitor of DNA binding 1, HLH protein)
- igf2bp1 (insulin like growth factor 2 mRNA binding protein 1)
- itgb1a (integrin subunit beta 1a)
- jag1b (jagged canonical Notch ligand 1b)
- kremen1 (kringle containing transmembrane protein 1)
- lamb1a (laminin subunit beta 1a)
- ldb2a (LIM domain binding 2a)
- mdka (midkine a)
- meis1b (Meis homeobox 1 b)
- mmp11a (matrix metallopeptidase 11a)
- mmp15b (matrix metallopeptidase 15b)
- mul2 (mitochondrial E3 ubiquitin protein ligase 2)
- nog2 (noggin 2)
- notch3 (notch receptor 3)
- nr2f1a (nuclear receptor subfamily 2, group F, member 1a)
- pcdh18b (protocadherin 18b)
- pdgfra (platelet-derived growth factor receptor, alpha polypeptide)
- pdgfrb (platelet-derived growth factor receptor, beta polypeptide)
- pdlim5a (PDZ and LIM domain 5a)
- pou5f3 (POU domain, class 5, transcription factor 3)
- prdm5 (PR domain containing 5)
- ptch1 (patched 1)
- quob (quattro b)
- robo4 (roundabout, axon guidance receptor, homolog 4 (Drosophila))
- s1pr1 (sphingosine-1-phosphate receptor 1)
- sfrp1a (secreted frizzled-related protein 1a)
- sfrp2 (secreted frizzled-related protein 2)
- slit3 (slit homolog 3 (Drosophila))
- smo (smoothened, frizzled class receptor)
- sox11a (SRY-box transcription factor 11a)
- sox19a (SRY-box transcription factor 19a)
- sox5 (SRY-box transcription factor 5)
- sox9a (SRY-box transcription factor 9a)
- tcf3a (transcription factor 3a)
- tfap2a (transcription factor AP-2 alpha)
- tfap2c (transcription factor AP-2 gamma (activating enhancer binding protein 2 gamma))
- thbs4b (thrombospondin 4b)
- vap (vascular associated protein)
- vclb (vinculin b)
- vgll4b (vestigial-like family member 4b)
- wnt5b (wingless-type MMTV integration site family, member 5b)
- yap1 (Yes1 associated transcriptional regulator)
